Disease: glycine N-methyltransferase deficiency
Species: Xenopus tropicalis
Database: Alliance of Genome Resources disease annotations
Description: A hypermethioninemia characterized by autosomal recessive inheritance of persistent isolated hypermethioninemia without cystathionine beta-synthase deficiency, tyrosinemia type I, or liver disease that has material basis in homozygous or compound heterozygous mutation in the GNMT gene on chromosome 6p21.
Identifier: DOID:0111037
Synonyms: GNMT deficiency; GNMT-related condition; hypermethioninemia due to glycine N-methyltransferase deficiency; hypermethioninemia due to GNMT deficiency
Parent terms: is a hypermethioninemia
Evidence codes: IEA electronic annotation

Associated genes (1):
- gnmt (glycine N-methyltransferase): implicated via orthology, IEA based on GNMT (Hsa), Gnmt (Mmu)
